HNF4G (hepatocyte nuclear factor 4 gamma)
Homo sapiens, ChEA3 tissue library, hematopoietic

Content: genes co-expressed with the factor in samples of this tissue

Co-expressed genes (300):
TLR7, RP11-75N20.2, RPP40P1, YME1L1P1, OR5D16, RP6-43L17.2, NTF6A, MTND4LP21, KRTAP4-3, PALM2AKAP2, RP4-560B9.5, VWA3A, WBP1LP4, NARS1P2, SAPCD2P2, FAM47B, KRT8P1, KRTAP10-7, KRTAP9-8, RP11-210H10__A.1, ESRRB, OR10J5, CDH7, RP5-1000K24.2, TP63,
DACT2, DEFB106A, RP11-427E4.1, CTD-2345H1.1, MTND3P24, RP11-440I14.4, GPHB5, IMMP1LP3, CEACAM22P, OR5AP2, NUMBL, CTD-2186M15.1, TMPRSS11E, GPR17, KRT8P2, CGB5, SLC46A1, PTGES3L, RMDN1, NTF4, TMEM88, APCDD1L, CFAP107, AC016577.1, CYB5R2,
CHST3, RP11-111H13.1, CHST12, PTPN3, FRK, TAAR4P, RP11-153I24.5, PKNOX1, OPRPN, OR8B6P, TMEM167B, SAG, RP1-21O18.3, CYCSP26, AMN1, CTD-2557P19.4, NANOGNBP1, FAM221A, H2AC2P, CIROZ, BEGAIN, STAP2, TRHR, FMNL2, PLA2G12B,
SYTL2, SFTPA1, DSG3, ST7, RP4-701O16.5, LRRC57, CYP2C9, RP11-551L14.4, BCL7C, CCDC90B, NOPCHAP1, ZNF554, MRPS11P1, MRPS17P1, GLCE, FAM228B, INSL6, CLCN5, ZNF471, MIPOL1, TNFRSF19, RP11-177B4.1, PIGP, MOCS1P1, CP,
SCD5, RPAP2, TCP11, ARHGAP28, CEMIP2, CYP3A5, PHB1P15, RP11-453O22.1, ETFBKMT, ZSWIM1, WFDC1, KIFC3, PACRG, TRAPPC13, HYAL4, ACTR3BP2, GUSBP10, IGHVII-30-43, RP11-397D21.1, RP11-536C10.3, STEEP1, STK3, MPV17L, FOXE1, RP11-295P9.13,
EFCAB3, SPDYE5, ZNF519, RP11-159H10.1, SPNS1, MTND2P20, CBX3, RP11-606M12.1, NR1I3, RPL30P1, CTD-2230M5.3, MGAT4C, GSDMA, RP11-570L14.1, FGF2, HSD17B1, RP11-195F19.29, LTO1, AC156455.2, HHAT, ABCA9, KCNB1, NME7, CFAP92, ADAMTSL3,
TMEM266, SLC14A2, SRARP, CHST9, MRPS5, C8orf34, PCSK1, AC005086.3, ZC3H12D, SLC19A3, ARID4B, SHISA9, ZNF69, VGLL3, ZNF429, RP11-22C11.1, KIAA1328, RP11-290L7.3, OPRD1, MARVELD3, SUMF1, PABPC1P6, EVI5, SLITRK5, POP1,
BARX2, CEACAMP8, OLA1P3, EYA4, NT5C1A, SEPTIN12, MRLN, RDH16, GEMIN6, CACNA1A, FBXO44, LRMDA, TTC7B, PGBD4, SSTR2, FGF13, TSHZ2, RIMS2, SHCBP1L, UGGT2, MYORG, RP11-286N22.8, HELB, RP5-1063M23.3, RNPEP,
RP1-27O5.3, ZBTB8B, KCNH6, RP5-916O11.3, PDE6A, SPDYE16, UNC13A, APOL4, NEGR1, RP11-331G2.6, GPR85, MTCL2, SULT1C4, TTI2, PPARGC1A, BORCS8, TEX9, CNDP1, MOBP, GRTP1, SMAGP, FBXO48, AACS, CHAF1B, PLD5,
SLC9A4, CFLAR, TIGD1, TCF7, C2orf81, RP11-333E13.4, EPN1, ZNF716, UBE2U, TPK1, SLC6A7, GRAMD4P2, ZNF766, RPL29P25, PPP5D1P, SBK1, BRIX1P1, SLC35E3, PRDX4P1, GPATCH2L, CYP2B7P, ZNF385C, CFAP221, PLXNA3, ARPIN,
CTC-431G16.3, TPH2, INTU, DLEC1, DHFR2, IYD, UNC80, CROCCP3, CTD-2146O16.1, SLC26A11, AVIL, MDS2, SBSPON, HERC2, PKD1L2, PRODH, MTCO1P56, ITIH5, DCP1A, GRIK2, PDZRN3, TOGARAM2, SOX13, RP11-12A20.7, LIPG,
DCAF10, RP11-529A4.5, DOC2A, TOGARAM1, FAM47E, AC068135.1, TSLIG3C, TRHDE, CSPG4P12, ZNF382, FCRL3, NALCN, SERPINA10, NUDT9, MTCO3P41, C5orf15, STPG1, PCDHA4, CYP11B1, CMC2, SPIRE2, PEX26, SHANK1, ZBP1, GPR157
